Organism: Homo sapiens
Source: Institute of Bioinformatics, Enrichment Map gene sets

Genes (64):
APC ARHGEF4 ARRB2 AXIN1 BCL9 CCND1 CDK6 CSNK1A1 CTBP1 DAAM1 DIXDC1 DKK1 DVL1 DVL2 DVL3 FRZB FZD1 FZD3 FZD4 FZD5 FZD7 FZD8 FZD9 GCKR GPC3
GSK3A GSK3B ILK JUN JUP KREMEN1 LEF1 LRP5 LRP6 MAP3K7 MAPK8 MESD NFATC2 NLK PAX2 PI4K2A PIN1 PIP5K1B PPP2CA PRKCA PRKCB RAC1 RHOA ROR1 ROR2
RSPO1 SETDB1 SFRP1 SMAD1 SOX1 TCF4 TCF7L2 WNT1 WNT3 WNT3A WNT4 WNT7A YES1 YWHAB

Pathway: Wnt
